Organism: Canis lupus familiaris
Source: Gene Ontology annotations
Aspect: biological process
Evidence codes: IBA biological aspect of ancestor; IEA electronic annotation

Genes annotated directly (3):
- CFAP298 (cilia and flagella associated protein 298): involved in, IEA
- DRC1 (dynein regulatory complex subunit 1): involved in, IBA; IEA
- DRC2 (dynein regulatory complex subunit 2): involved in, IBA; IEA

Further genes annotated to more specific terms (25):
A0A8I3RSS6, BBS1, BBS2, BBS4, CATSPER1, CCDC40, CCR6, CFAP20, CFAP206, CFAP43, CFAP69, DNAAF1, GAS2L2, IQCF1, KIF9, LOC119865675, MKKS, PRDM14, TAC4, TACR1, TACR2, TACR3, TEX101, TPPP2, TTLL6

GO term: regulation of cilium movement
Any process that modulates the rate, frequency, or extent of cilium movement, the directed, self-propelled movement of a cilium.
Identifier: GO:0003352
Synonyms: regulation of microtubule-based flagellum movement
Parent terms: is a regulation of microtubule-based movement
Regulates: regulates cilium movement
Child terms with annotated genes: positive regulation of cilium movement (8); negative regulation of cilium movement (1); regulation of cilium beat frequency (13); regulation of cilium movement involved in cell motility (22)
